Organism: Homo sapiens
Source: miEAA, miRWalk GO mature

microRNAs (25):
hsa-miR-124-3p, hsa-miR-1296-5p, hsa-miR-17-5p, hsa-miR-20a-3p, hsa-miR-1180-3p, hsa-miR-191-5p, hsa-let-7b-5p, hsa-miR-378a-5p, hsa-miR-34a-5p, hsa-miR-760, hsa-miR-346, hsa-miR-30e-5p, hsa-miR-935, hsa-miR-331-3p, hsa-miR-373-3p, hsa-miR-92a-3p, hsa-miR-149-5p, hsa-miR-148b-3p, hsa-miR-92b-5p, hsa-miR-1-3p, hsa-miR-155-5p, hsa-miR-671-5p, hsa-miR-1229-3p, hsa-miR-296-3p, hsa-miR-193b-3p

microRNA set: GO0048029 monosaccharide binding
